cellular response to prostaglandin D stimulus
Sus scrofa, Gene Ontology annotations

Any process that results in a change in state or activity of a cell (in terms of movement, secretion, enzyme production, gene expression, etc.) as a result of a prostagladin D stimulus.

Identifier: GO:0071799
Parent terms: is a cellular response to prostaglandin stimulus; is a response to prostaglandin D; is a cellular response to alcohol; is a cellular response to ketone
Aspect: biological process
Evidence codes: IEA electronic annotation

Genes annotated directly (2):
- ANKRD13C (ankyrin repeat domain 13C): involved in, IEA
- PTGDR (prostaglandin D2 receptor): involved in, IEA
